Compounds and their targets, DrugCentral
Organism: Homo sapiens

trastuzumab: ERBB2 (antibody binding; mechanism of action; kinase)
trastuzumab deruxtecan: ERBB2 (binding agent; mechanism of action; pKd 8.13; kinase); TOP1 (inhibitor; mechanism of action; pIC50 7.51; enzyme)
estradiol cypionate: ESR1 (agonist; mechanism of action; nuclear hormone receptor)
estradiol valerate: ESR1 (agonist; mechanism of action; nuclear hormone receptor)
quinestrol: ESR1 (agonist; mechanism of action; nuclear hormone receptor)
polyestradiol phosphate: ESR1 (agonist; mechanism of action; nuclear hormone receptor)
estradiol acetate: ESR1 (agonist; mechanism of action; nuclear hormone receptor)
fosfestrol: ESR1 (agonist; mechanism of action; nuclear hormone receptor); ESR2 (agonist; mechanism of action; nuclear hormone receptor)
conjugated estrogens: ESR1 (agonist; mechanism of action; nuclear hormone receptor); ESR2 (agonist; mechanism of action; nuclear hormone receptor)
dienestrol: ESR1 (agonist; mechanism of action; pEC50 4.88; nuclear hormone receptor)
lasofoxifene: ESR1 (agonist; mechanism of action; pIC50 8.89; nuclear hormone receptor); ESR2 (agonist; mechanism of action; pIC50 8.74; nuclear hormone receptor)
hexestrol: ESR1 (antagonist; pKi 10.3; nuclear hormone receptor)
fluoroestradiol F 18: ESR1 (binding agent; mechanism of action; pIC50 10.07; nuclear hormone receptor)
ospemifene: ESR1 (modulator; mechanism of action; pIC50 6.082; nuclear hormone receptor)
bazedoxifene: ESR1 (modulator; mechanism of action; pIC50 9.22; nuclear hormone receptor); ESR2 (modulator; mechanism of action; pIC50 8.42; nuclear hormone receptor)
estetrol: ESR1 (modulator; mechanism of action; pKi 8.31; nuclear hormone receptor); ESR2 (modulator; mechanism of action; pKi 7.72; nuclear hormone receptor)
oxymetholone: ESR1 (nuclear hormone receptor); AR (agonist; mechanism of action; nuclear hormone receptor)
chlorotrianisene: ESR1 (nuclear hormone receptor); ESR2 (modulator; mechanism of action; nuclear hormone receptor)
etynodiol: ESR1 (nuclear hormone receptor); PGR (agonist; mechanism of action; nuclear hormone receptor); MAOA (pIC50 5.368; enzyme)
etonogestrel: ESR1 (nuclear hormone receptor); PGR (agonist; mechanism of action; nuclear hormone receptor); SHBG (pKd 8.23; secreted)
nandrolone phenpropionate: ESR1 (pEC50 6.7; nuclear hormone receptor); AR (agonist; mechanism of action; pEC50 9.5; nuclear hormone receptor)
cyclofenil: ESR1 (pEC50 7.58; nuclear hormone receptor)
molsidomine: ESR1 (pIC50 4.61; nuclear hormone receptor)
moxestrol: ESR1 (pIC50 8.6; nuclear hormone receptor); ESR2 (pIC50 8.6; nuclear hormone receptor)
demeclocycline: ESR2 (pIC50 7.21; nuclear hormone receptor)
emicizumab: F10 (antibody binding; pKd 5.73; enzyme); F9 (antibody binding; pKd 5.8; enzyme)
edoxaban: F10 (inhibitor; mechanism of action; pKi 9.252; enzyme)
rivaroxaban: F10 (inhibitor; mechanism of action; pKi 9.4; enzyme); ST14 (pKi 5.47; enzyme)
desirudin: F2 (inhibitor; mechanism of action; pKi 12.7; enzyme)
lepirudin: F2 (inhibitor; mechanism of action; pKi 13; enzyme)
argatroban: F2 (inhibitor; mechanism of action; pKi 7.398; enzyme); F10 (pKi 4.28; enzyme); PLAT (pKi 4.06; enzyme)
bivalirudin: F2 (inhibitor; mechanism of action; pKi 8.6; enzyme)
apixaban: F2 (pKi 5.51; enzyme); F10 (inhibitor; mechanism of action; pKi 10.1; enzyme)
vorapaxar: F2R (antagonist; mechanism of action; pKi 8.092; gpcr)
amperozide: FAAH (pIC50 6.34; enzyme); HTR6 (pKi 5.796; gpcr)
cerulenin: FASN (pIC50 5.24; enzyme); F13A1 (pIC50 5.4; enzyme)
atoltivimab: FCGR3A (antibody binding; mechanism of action; pEC50 8.64; membrane receptor)
odesivimab: FCGR3A (antibody binding; mechanism of action; pEC50 8.8; membrane receptor)
inebilizumab: FCGR3A (antibody binding; pKd 7.11; membrane receptor); CD19 (antibody binding; mechanism of action; pKd 9.8; surface antigen)
sacituzumab govitecan: FCGRT (antibody binding; pKd 6.71; membrane receptor); TOP1 (binding agent; mechanism of action; enzyme); TACSTD2 (antibody binding; mechanism of action; pKd 9.58; tumour-associated antigen)
